Transcription factor: TFDP2 (transcription factor Dp-2)
Species: Homo sapiens
Database: ChEA3 tissue library, adipose
Content: genes co-expressed with the factor in samples of this tissue

Co-expressed genes (300):
AR, SMARCA2, TAF8, CFLAR, NCOA1, TCEANC2, ZNF704, UBN2, PLEKHM3, WNK1, MARF1, ITSN1, AGO3, PPP1R12B, USF3, GABPB2, CAPS2, SIK2, SCAI, ZNF431, EBF1, DIAPH2, BICRAL, KDM3B, SOX5,
ATF7IP, KIF13A, MDM4, ATP9A, CEP126, BCL2, AFF1, TRMT10B, SP1, LATS1, FBXL20, PPP1R9A, UTRN, ZNF621, FIGN, NRDE2, ZNF347, TACC1, PARD3B, DDR2, ASH1L, KANSL1L, GOLGB1, ZNF264, MPV17L,
KAT6B, ARHGAP21, TLCD2, RBMS3, MRTFB, STARD9, ZFP14, ZSCAN30, NTRK2, NBPF19, GAB1, EIF4EBP2, FGF13, GPR155, CLASP2, RBM28, SHPRH, ABCC9, GOLGA4, APBB2, ZNF791, PLXNA4, PDZD2, ASXL2, COBLL1,
POU2F1, CACHD1, FYCO1, N4BP2L2, ZNF366, ZNF587, ARHGEF6, TMEM192, FOXN3, SH3D19, DMD, PHC3, RMND5A, PCM1, FRYL, ITSN2, GATAD2B, PALM2AKAP2, ARNT, SHROOM4, SMAD2, PREX2, ZNF7, KIF16B, PCDHB13,
CREBRF, CEP112, ZNF532, NSD3, FOXJ3, KMT2A, FAM117B, SORBS1, GAB2, NR2C2, MYORG, SCAPER, PCBD2, NHSL2, MAML2, MCC, RBSN, ELK4, FRMD4A, MYCBP2, MOB3B, EYS, PHF3, ZNF429, B4GALNT2,
NIPBL, SECISBP2, TNRC6A, BOD1L1, KANSL1, MAST4, EFHC1, DMAC2L, PTPN21, RBMS2, ZNF292, KCNB1, SYNRG, GALR1, SPEF2, SACK1F, CCDC30, ZNF280D, PTPRM, BRD10, DRC8, BCAS3, SIN3A, NPIPB4, PBX1,
KMT2E, BRAF, PCDHB16, AC013461.1, TSHZ2, CYB5R5, GFOD2, BLTP1, KMT2C, TJP1, MED13L, XRN1, ATXN1L, BAZ2B, DICER1, GPATCH8, PHACTR4, FAM13A, CHD6, ATP2B4, TUT4, ARID4A, ZNF471, CENPC, RALGAPA2,
PLEKHA5, PIKFYVE, BPTF, CDC42BPA, EPB41L2, KIAA1671, MSH3, AFF2, LPP, GOLGA8R, KLHL24, FOXO1, TTC34, KLHL3, GIGYF2, CRYBG3, MKLN1, ARID1B, PRDM2, SLFN12L, ESYT2, TNS1, HYKK, ANKRD12, ODF2L,
VPS13D, THSD7B, RNF150, DYNC2I1, TACC2, CASP10, EEF2K, SASH1, SCAND2P, LYST, CFAP69, PER3, NFIB, DDI2, NFIA, ALPK1, DOCK9, SEC24B, YPEL2, SCAF11, CLASP1, ZBTB44, HECTD4, ANKRD36B, EP400P1,
PTPN11, SMYD4, GHR, STAG3L3, ZNF789, AKR1B15, ZBTB37, ABLIM1, NFX1, ZNF493, SSBP2, DNAL1, KALRN, HERC1, SETD7, AKAP11, DNAAF9, PTGR2, HELZ, ICE2, CSPG4P12, DNM3, OGA, WDR93, EPB41L4A,
NRIP1, ZFPM2, FAM47E, CCDC125, GRK3, CHD9, MYO5C, ZEB2, FGD4, LRIG2, KDM7A, POTEC, RFFL, MAN1A2, THSD7A, C2CD2, SNTB2, FAM120C, YPEL1, ARHGEF9, CDS2, PEAK1, FREM1, ABCA8, RP11-274B21.1,
BMPR2, FZD4, DENND11, ZNF677, TEAD1, TMTC1, RSF1, GARRE1, NCOA2, EP300, ERICH1, GON4L, MLLT10, THRB, ABCA10, ERVW-1, SHE, DPP8, SPEN, ZNF592, ZC3H6, INO80D, LONRF2, ZNF519, MBD5
